GO term: myosin V complex
Species: Schizosaccharomyces pombe
Database: Gene Ontology annotations
Description: A myosin complex containing a dimer of class V myosin heavy chains and associated light chains; involved in intracellular transport. Myosin V is a dimeric molecule consisting of conserved motor domains followed by 6 IQ motifs which bind specific light chains and calmodulin. The tail domain is important for cellular localization and cargo binding and can be divided into an alpha-helical coiled coil region and a C-terminal globular region.
Identifier: GO:0031475
Parent terms: is a unconventional myosin complex
Aspect: cellular component
Evidence codes: TAS traceable author statement

Genes annotated directly (2):
- myo51 (myosin type V): part of, TAS PMID:24531330
- myo52 (myosin type V): part of, TAS PMID:24531330
